# U2-type spliceosomal complex

Organism: Xenopus laevis
Source: Gene Ontology annotations
Aspect: cellular component
Evidence codes: IEA electronic annotation; ISS sequence or structural similarity

Any spliceosomal complex that forms during the splicing of a messenger RNA primary transcript to excise an intron that has canonical consensus sequences near the 5' and 3' ends.

Genes annotated directly (4):
- snrpf.S (small nuclear ribonucleoprotein polypeptide F S homeolog): part of, ISS
- snrpd3.L (small nuclear ribonucleoprotein D3 polypeptide L homeolog): part of, ISS
- sf3b1.S (splicing factor 3b subunit 1 S homeolog): part of, ISS
- htatsf1.S (HIV-1 Tat specific factor 1 S homeolog): part of, IEA

Further genes annotated to more specific terms (15):
casc3.L, cwc15.L, cwc15.S, cwc22.S, cwc27.S, ddx42.L, prpf31.S, prpf38a.S, rbm8a.L, rbm8a.S, smu1.S, snrpc.S, snu13.S, syf2.S, yju2.L

Identifier: GO:0005684
Synonyms: major (U2-type) spliceosomal complex; major spliceosomal complex
Parent terms: is a spliceosomal complex
Child terms with annotated genes: commitment complex (1); U2-type prespliceosome (2); U2-type precatalytic spliceosome (8); U2-type catalytic step 1 spliceosome (5); U2-type catalytic step 2 spliceosome (6)
